methyl-CpG binding
Mus musculus, Gene Ontology annotations

Binding to a methylated cytosine/guanine dinucleotide.

Identifier: GO:0008327
Parent terms: is a nucleotide binding; is a sequence-specific DNA binding
Aspect: molecular function
Evidence codes: IBA biological aspect of ancestor; IDA direct assay; IEA electronic annotation; ISO sequence orthology; ISS sequence or structural similarity

Genes annotated directly (12):
- Chtop (chromatin target of PRMT1): enables, ISS; IBA; IEA; ISO
- Cxxc4 (CXXC finger 4): enables, ISS; IBA; ISO
- Cxxc5 (CXXC finger 5): enables, ISS; IBA; IEA; ISO
- Dnmt1 (DNA methyltransferase 1): enables, IDA PMID:20573698
- Mbd1 (methyl-CpG binding domain protein 1): enables, ISO
- Mbd2 (methyl-CpG binding domain protein 2): enables, IDA PMID:15342650; IEA; ISO
- Mecp2 (methyl CpG binding protein 2): enables, IDA PMID:15342650; IDA PMID:17108082; IBA; ISO; 1 more
- Uhrf1 (ubiquitin-like, containing PHD and RING finger domains, 1): enables, IEA; ISO
- Zbtb21 (zinc finger and BTB domain containing 21): enables, ISO
- Zbtb33 (zinc finger and BTB domain containing 33): enables, IEA; ISO
- Zbtb38 (zinc finger and BTB domain containing 38): enables, ISO
- Zbtb4 (zinc finger and BTB domain containing 4): enables, IEA; ISO

Genes annotated directly: enables, ISS; IEA; ISO (8):
Cdx1 Cdx2 Hoxb13 Lhx4 Lrwd1 Mbd3 Tet3 Wdr77

Genes annotated directly: enables, ISS; ISO (4):
- Erh (ERH mRNA splicing and mitosis factor)
- Prmt5 (protein arginine N-methyltransferase 5)
- Tet1 (tet methylcytosine dioxygenase 1)
- Prmt1 (protein arginine N-methyltransferase 1)

Shown not to apply (1):
- Mbd3l1 (methyl-CpG binding domain protein 3-like 1): enables, ISO PMID:12504854
